primary sex reversal
Mus musculus, Mouse Genome Informatics, Mammalian Phenotype annotations of single-gene genotypes

gonad type is not consistent with chromosomal sex

Identifier: MP:0002995
Synonyms: sex-reversed gonad
Parent terms: is a abnormal primary sex determination; is a sex reversal

Genes whose perturbation gives this phenotype (12):
- Fgf9 (fibroblast growth factor 9): Fgf9<tm1Dor>/Fgf9<tm1Dor> PMID:11290325
- Fgfr2 (fibroblast growth factor receptor 2): Fgfr2<hob>/Fgfr2<hob> PMID:24956260; Fgfr2<tm1.1Dor>/Fgfr2<hob> PMID:24956260
- Gadd45g (growth arrest and DNA-damage-inducible 45 gamma): Gadd45g<tm1Mhol>/Gadd45g<tm1Mhol> PMID:23102581; Gadd45g<tm1Jni>/Gadd45g<tm1Jni> PMID:23102580
- Gata4 (GATA binding protein 4): Gata4<tm1Sho>/Gata4<tm1Sho> PMID:12223418; Gata4<tm1Sho>/Gata4<+> PMID:17848526
- Map3k4 (mitogen-activated protein kinase kinase kinase 4): Map3k4<byg>/Map3k4<byg> PMID:19753101; Map3k4<byg>/Map3k4<tm1Flv> PMID:19753101; Map3k4<tm1Flv>/Map3k4<tm1Flv> PMID:19753101
- Nedd4 (neural precursor cell expressed, developmentally down-regulated 4): Nedd4<Gt(XA209)Byg>/Nedd4<Gt(XA209)Byg> PMID:35075134
- Nr0b1 (nuclear receptor subfamily 0, group B, member 1): Nr0b1<tm1Lja>/Y PMID:15944188
- Ods (ocular degeneration with sex reversal): Ods<Tg(Dct-Tyr)1220Ove>/Ods<Tg(Dct-Tyr)1220Ove> PMID:11101852
- Sry (sex determining region of Chr Y): X/Sry<dl1Rlb> PMID:9499427; X/Sry<POS> PMID:7089579; X/Sry<CB> PMID:7089579; 1 more
- Tcf21 (transcription factor 21): Tcf21<tm1Jrt>/Tcf21<tm1Jrt> PMID:15289436
- Wt1 (WT1 transcription factor): Wt1<tm1Asc>/Wt1<+> PMID:11509181; Wt1<tm1Asc>/Wt1<tm1Asc> PMID:11509181
- Zfpm2 (zinc finger protein, multitype 2): Zfpm2<tm1Sho>/Zfpm2<+> PMID:17848526
